PD231694
Homo sapiens, Probes & Drugs

Targets (5):
- ALDH1A1 (aldehyde dehydrogenase 1 family member A1): biochemical pActivity 6.1
- HSD17B10 (hydroxysteroid 17-beta dehydrogenase 10): biochemical pActivity 4.5
- KMT2A (lysine methyltransferase 2A): biochemical pActivity 4.4
- MEN1 (menin 1): biochemical pActivity 4.4
- TGR: biochemical pActivity 4.35
